Phenotype: abnormal dolichol-linked oligosaccharide biosynthetic process
Species: Schizosaccharomyces pombe
Database: PomBase single-locus phenotype annotations
Description: A cellular metabolic process phenotype in which dolichol-linked oligosaccharide biosynthesis is abnormal.
Identifier: FYPO:0008420
Parent terms: is a abnormal metabolic process

Genes whose perturbation gives this phenotype (6):
- alg10 (dolichyl-phosphate-glucose--glycolipid alpha-glucosyltransferase Alg10): alg10delta (deletion, Other) PMID:34851357
- alg12 (dolichyl-P-Man:Man(7)GlcNAc(2)-PP-dolichyl-alpha-1,6-mannosyltransferase): alg12delta (deletion, Other) PMID:34851357
- alg3 (dolichol-P-Man-dependent alpha(1-3) mannosyltransferase Alg3): alg3delta (deletion, Other) PMID:34851357
- alg6 (glucosyltransferase Alg6): alg6delta (deletion, Other) PMID:34851357
- alg8 (dolichyl glucosyltransferase Alg8): alg8delta (deletion, Other) PMID:34851357
- alg9 (mannosyltransferase complex subunit Alg9): alg9delta (deletion, Other) PMID:34851357
